Organism: Homo sapiens
Source: miEAA, miRWalk GO mature

microRNAs (50):
hsa-let-7a-5p, hsa-let-7b-5p, hsa-let-7d, hsa-let-7d-5p, hsa-let-7e, hsa-let-7e-5p, hsa-miR-1-3p, hsa-miR-100-5p, hsa-miR-103a-3p, hsa-miR-106a-5p, hsa-miR-1229-3p, hsa-miR-124-3p, hsa-miR-1296-5p, hsa-miR-1301-3p, hsa-miR-142-3p, hsa-miR-15a-5p, hsa-miR-16-5p, hsa-miR-17-5p, hsa-miR-183-5p, hsa-miR-186-5p, hsa-miR-192-5p, hsa-miR-193b-3p, hsa-miR-19b-3p, hsa-miR-215-5p, hsa-miR-22-3p,
hsa-miR-221-3p, hsa-miR-222-3p, hsa-miR-26a-2-3p, hsa-miR-26a-5p, hsa-miR-26b-5p, hsa-miR-30b-5p, hsa-miR-32-5p, hsa-miR-320a-3p, hsa-miR-320b, hsa-miR-335-5p, hsa-miR-33a-5p, hsa-miR-34a-5p, hsa-miR-375-3p, hsa-miR-423-3p, hsa-miR-423-5p, hsa-miR-484, hsa-miR-505-3p, hsa-miR-615-3p, hsa-miR-7-5p, hsa-miR-766-3p, hsa-miR-877-3p, hsa-miR-92a-3p, hsa-miR-93-3p, hsa-miR-96-5p, hsa-miR-98-5p

microRNA set: GO0017137 rab gtpase binding
